cholecystokinin signaling pathway (GO:0038188)
Mus musculus, miEAA, GO Annotations indirect mature

microRNAs (1):
- mmu-miR-223-3p
